# PrP systemic amyloidosis ORPHA:397606

Organism: Homo sapiens
Source: Enrichr library Orphanet Augmented 2021
Set type: genes associated with a disease
Resource: http://www.orphadata.org/

Genes (101):
ACVR1, AHNAK2, ANXA1, ANXA5, ARL8B, ASPH, ATP6V1D, ATP6V1E1, ATP6V1H, AVPI1, BCAP29, CAPN2, CAVIN1, CD59, CDC50A, CLDND1, CLIP4, COPS7A, COPS8, CRIM1, CSRP1, CTSB, CTSL, DIPK1A, DKK3,
DNAJB4, DSTN, DYNLT3, EFR3A, EMC7, EMP1, EPAS1, ERLEC1, EXT2, F3, FAM3C, FGF1, FOSL2, GABARAPL1, HRH1, HTRA1, IGFBP6, IL6ST, ITFG1, ITGA3, ITGAV, ITGB1BP1, KDSR, LAMP2, LGALS1,
MAMLD1, MBNL2, MOCS2, MT2A, MXRA7, NBL1, NCEH1, NDFIP1, NDRG1, NPTN, NT5E, OAT, OSMR, PAM, PDP1, PEA15, PHLDA1, PRNP, PTPRM, PXDC1, PYGB, RAB11FIP5, RAB18, RAB2A, RAB6A,
RCAN1, REEP5, RIN2, RNF11, RRAGA, RTN4, SAMD8, SBDS, SERINC1, SERINC3, SERPINB7, SERPINE1, SERPINE2, SFXN3, SNHG28, SRPX, STX12, SYNC, TM4SF1, TMED7, TWF1, VAMP3, WDR47, WSB2, ZBTB38,
ZBTB4
